Gene list: daz
Species: Homo sapiens
Database: Harmonizome dataset GeneRIF Biological Term Annotations
Set type: biological term
Association: gene-biological term associations from literature-supported statements describing functions of genes
Measurement: association by literature curation

Genes (12):
- BOLL (boule RNA binding protein)
- DAZ4 (deleted in azoospermia 4)
- DAZ1 (deleted in azoospermia 1)
- MAPK1 (mitogen-activated protein kinase 1)
- DAZL (deleted in azoospermia like)
- PRM2 (protamine 2)
- DZIP1 (DAZ interacting zinc finger protein 1)
- DAZ2 (deleted in azoospermia 2)
- SRY (sex determining region Y)
- RBMY1A1 (RNA binding motif protein Y-linked family 1 member A1)
- DAZAP1 (DAZ associated protein 1)
- DAZ3 (deleted in azoospermia 3)
